Hypoproteinemia
Homo sapiens, Enrichr library GeDiPNet 2023

Set type: genes associated with a disease
Resource: http://gedipnet.bicnirrh.res.in/

Genes (14):
RAG1, ACADVL, TMPRSS15, SLC25A13, RAG2, UBR1, B2M, PRSS1, NPHS1, ALB, PRF1, LAMB2, CD55, DCLRE1C
